Organism: Homo sapiens
Source: ChEA3 tissue library, skin
Content: genes co-expressed with the factor in samples of this tissue

Co-expressed genes (300):
RMND5A, KLF5, P2RY1, GRHL2, PPP4R3A, BCL11B, CLINT1, FAM135A, HIPK1, PLEKHF2, GRIP1, GATM, NMNAT3, MPP7, MAL2, NAB1, PDCD4, ITM2B, NAP1L2, MBTD1, PHYHIPL, PLEKHA1, AFTPH, AADACL2, AP1AR,
KIF21A, LRRC1, H3-3A, TET3, UNC5CL, ARHGEF35, FBXW7, ETV3, MAF, CLDN8, DOCK9, NEBL, ARAP2, VPS36, ZNRF2, SIAH1, PPM1B, PERP, RNF149, PCMTD1, YTHDC1, OTUD1, OTUD7A, ID4, ABLIM1,
RAB6A, CD9, HOOK1, ZNF273, AFF1, SLC19A2, RP11-569G9.7, RAB14, SH3D19, TSPAN13, GCH1, BTC, CCDC152, STK24, FEM1B, NPY1R, PPM1L, MAFB, PPP1R14C, GALNT1, TMPRSS11GP, NDFIP2, LRIT2, RAB10, XK,
AXIN2, HAL, CDX4, CPEB2, CLCN3, TPRG1, CLPX, LRRC8B, MAP3K1, ZRANB2, SLC28A3, FGFR2, CLEC2A, HOMER2, DLG2, P2RY14, SH3BP2, ITPRID2, AUTS2, PANK1, RTN1, CD1A, LSM14A, NIPAL1, CYP4X1,
RNF144B, WIF1, ANKRD46, PCDHB4, KMT2E, ELOVL7, RP11-35D5.4, TUFT1, TMEM168, ARL5A, KLRF2, IPMK, ZNF711, CH507-9B2.9, ITM2A, MRFAP1L1, PRRC1, ENDOU, PPP1R2, CD2AP, BRWD3, PAQR3, LRATD1, MAP4K5, GLTP,
RERGL, IL33, NUDT4, KCNJ1, CAPZA3, SPOPL, ARGLU1, OSBPL8, CPEB3, NECTIN4, SMIM13, GAN, BPIFC, BTBD16, CDC50B, BCL11A, NMU, REEP1, ANGPTL5, WNT16, LGALSL, EGR3, MKRN1, AK4, YTHDC2,
CLEC5A, CCDC6, SLC49A4, GNAI1, TJP1, YPEL2, GIPC2, CD1E, KDM2B, CLDND1, POLR2M, GCA, DSG1, TANC1, NPTN, HOPX, TRIT1, TRA2A, HESX1, SHTN1, EGLN1, OR7E28P, PCF11, EMB, RIOX2,
NHLH2, PARD6B, CSTA, AC025335.1, ZBTB6, TPD52, HIPK3, ZC3H11A, MYO6, RAB1A, RETREG1, SH3RF2, USP6, RAB3D, MFSD6, SMNDC1, KRT77, C5orf46, ZC2HC1A, ANO1, MBOAT2, MIER3, CDC37L1, TC2N, FZD6,
RAB11A, GLCCI1, LYPLA1, CYP39A1, NPNT, DAPL1, KLF11, CLIP4, HLF, RPL22, C2orf69, NFIB, CTD-2104P17.1, CTDSPL2, CTNNBIP1, EPS15, TNFRSF19, LONRF1, FOXQ1, TIAM1, KL, DNAJB6, UBE4B, CUL4A, ARHGAP12,
CNOT6, ZPR1, PARG, BMP7, ZFAND6, SLC22A3, HECA, PIK3C2B, PARD6G, N4BP2L1, TNFRSF13C, YTHDF2, PSG2, SLC22A5, FOXO1, OARD1, ZBTB43, RNF11, CMPK1, MMD, MREG, PANK3, RORA, PTGDR, H3-3B,
MYRFL, ANKRD62P1, UBE2E2, RAD23B, TMEM65, PREPL, IKZF5, CYYR1, SRSF2, KLF3, LCE5A, FAM76B, SS18L1, C11orf71, ARFGEF1, KLF8, TFAP2C, ZBTB18, CDC42SE2, REST, KIF13A, ADSS2, CLCN4, RP11-452N17.1, ABI1,
SLC15A1, ALG13, XG, PLA2G4D, FCER1A, IL22RA2, ZBTB14, ATP1B1, TUSC1, ZBTB33, RAB11FIP1, CXADR, LDLRAD3, SH3BGRL2, MEAF6, HEATR5B, PROM2, GJA1, L3MBTL4, TMEM9B, C21orf91, MPZL3, CCNT1, EPPK1, SORD

Transcription factor: GPBP1L1 (GC-rich promoter binding protein 1 like 1)
